# Optic disc hypoplasia

Organism: Homo sapiens
Source: Human Phenotype Ontology gene annotations

Underdevelopment of the optic disc, that is of the optic nerve head, where ganglion cell axons exit the eye to form the optic nerve.

Genes with this phenotype in their diseases (20):
- APC (APC regulator of Wnt signaling pathway): 5q22 microdeletion syndrome (ORPHA:261584, occasional)
- ARSL (arylsulfatase L): Brachytelephalangic chondrodysplasia punctata (ORPHA:79345, very rare)
- CHN1 (chimerin 1): Duane retraction syndrome (ORPHA:233, occasional)
- DDHD2 (DDHD domain containing 2): Autosomal recessive spastic paraplegia type 54 (ORPHA:320380, frequent)
- EXOC2 (exocyst complex component 2): neurodevelopmental disorder with dysmorphic facies and cerebellar hypoplasia (OMIM:619306, 1/3)
- FANCB (FA complementation group B): Fanconi anemia complementation group B (OMIM:300514, 2/6)
- FZD5 (frizzled class receptor 5): microphthalmia/coloboma 11 (OMIM:620731, 7/14)
- GDF3 (growth differentiation factor 3): microphthalmia, isolated, with coloboma 6 (OMIM:613703)
- GDF6 (growth differentiation factor 6): microphthalmia, isolated, with coloboma 6 (OMIM:613703)
- HESX1 (HESX homeobox 1): septooptic dysplasia (OMIM:182230)
- HNRNPU (heterogeneous nuclear ribonucleoprotein U): 1q44 microdeletion syndrome (ORPHA:238769, occasional)
- MAFB (MAF bZIP transcription factor B): Duane retraction syndrome (ORPHA:233, occasional)
- NFIX (nuclear factor I X): Malan overgrowth syndrome (ORPHA:420179, occasional)
- NR2F1 (nuclear receptor subfamily 2 group F member 1): Optic atrophy-intellectual disability syndrome (ORPHA:401777, occasional)
- PLXNA1 (plexin A1): Dworschak-Punetha neurodevelopmental syndrome (OMIM:619955, 1/7)
- POLR3A (RNA polymerase III subunit A): Wiedemann-Rautenstrauch syndrome (ORPHA:3455, very rare)
- SALL4 (spalt like transcription factor 4): Duane retraction syndrome (ORPHA:233, occasional); Acro-renal-ocular syndrome (ORPHA:959, frequent); Duane-radial ray syndrome (OMIM:607323)
- SNAP29 (synaptosome associated protein 29): CEDNIK syndrome (OMIM:609528)
- SRD5A3 (steroid 5 alpha-reductase 3): SRD5A3-CDG (ORPHA:324737, frequent)
- TRIT1 (tRNA isopentenyltransferase 1): combined oxidative phosphorylation deficiency 35 (OMIM:617873, very rare)

Identifier: HP:0007766
Synonyms: Hypoplastic optic discs
Parent terms: is a Aplasia/Hypoplasia of the optic nerve
